Organism: Homo sapiens
Source: miEAA, GO Annotations indirect mature

microRNAs (18):
- hsa-miR-106a-5p
- hsa-miR-106b-5p
- hsa-miR-10a-5p
- hsa-miR-125b-5p
- hsa-miR-1301-3p
- hsa-miR-17-5p
- hsa-miR-197-3p
- hsa-miR-20a-5p
- hsa-miR-20b-5p
- hsa-miR-29a-3p
- hsa-miR-320a-3p
- hsa-miR-320c
- hsa-miR-519d-3p
- hsa-miR-615-3p
- hsa-miR-7-5p
- hsa-miR-744-5p
- hsa-miR-877-5p
- hsa-miR-93-5p

microRNA set: negative regulation of calcium import into the mitochondrion (GO:0110099)
